microRNA set: RSF1
Species: Homo sapiens
Database: miEAA, NPInter mature

microRNAs (46):
hsa-miR-373-3p, hsa-miR-561-3p, hsa-miR-4275, hsa-miR-520g-3p, hsa-miR-27b-3p, hsa-miR-3120-3p, hsa-miR-607, hsa-miR-548c-3p, hsa-miR-4308, hsa-miR-616-3p, hsa-miR-4254, hsa-miR-589-3p, hsa-miR-148a-3p, hsa-miR-513a-3p, hsa-miR-1257, hsa-miR-600, hsa-miR-3133, hsa-miR-591, hsa-miR-1299, hsa-miR-490-3p, hsa-miR-520h, hsa-miR-3116, hsa-miR-186-3p, hsa-miR-3148, hsa-miR-649,
hsa-miR-2115-3p, hsa-miR-146a-3p, hsa-miR-545-3p, hsa-miR-631, hsa-miR-126-3p, hsa-miR-27a-3p, hsa-miR-1252-5p, hsa-miR-944, hsa-miR-582-3p, hsa-miR-670-3p, hsa-miR-551b-3p, hsa-miR-668-3p, hsa-miR-875-3p, hsa-miR-146b-3p, hsa-miR-32-3p, hsa-miR-619-3p, hsa-miR-335-3p, hsa-miR-556-3p, hsa-miR-548n, hsa-miR-587, hsa-miR-141-3p
